Organism: Homo sapiens
Source: Enrichr library TargetScan microRNA 2017
Set type: predicted targets of a microRNA
Resource: http://www.targetscan.org/

Genes (1630):
A1CF AAK1 AARD ABCA10 ABCA8 ABCC5 ABCD2 ABCG1 ABHD2 ABHD4 ABI2 ABITRAM ABL2 ABLIM1 ABT1 ACAP2 ACKR4 ACSBG1 ACSL4 ADAM12 ADAM18 ADAM19 ADAM22 ADAMTS17 ADAMTS3
ADAMTS4 ADAMTS6 ADAMTS9 ADAMTSL5 ADAT1 ADAT2 ADCK1 ADGRG3 ADGRL1 ADIPOQ ADM5 ADORA1 ADPGK ADPRS ADRA1A ADRA1D AFAP1L1 AFF1 AGO3 AGTR2 AGXT AHDC1 AIM2 AK2 AKAP12
AKT3 ALDH1A2 ALDH3A2 ALDH3B2 ALG13 ALPK3 ALPL AMDHD1 ANAPC13 ANAPC16 ANKS3 ANKS6 ANKZF1 ANO1 ANO10 ANO5 AOC1 AP1AR AP4S1 APLP2 APOF APOLD1 APPBP2 APRG1 AQP4
ARFGEF2 ARHGAP19 ARHGAP20 ARHGAP28 ARHGAP6 ARHGEF12 ARHGEF26 ARHGEF28 ARHGEF38 ARHGEF39 ARID5B ARL5B ARMS2 ARSD ASB13 ASCL1 ASXL2 ATAD1 ATAD2 ATG13 ATG2B ATG9A ATP10B ATP2B1 ATP2B4
ATP5MC3 ATP5MK ATP6V0A1 ATP6V0D1 ATRNL1 ATRX ATXN1L AWAT2 AZI2 B3GALNT2 B3GAT3 B3GNT2 B3GNT4 B4GALT6 BACH1 BACH2 BAIAP2 BAIAP3 BAP1 BARHL2 BCAM BCL2L10 BCL2L11 BCL2L15 BEND2
BEND4 BET1 BICD2 BIRC5 BLOC1S5 BMERB1 BMS1 BNC2 BRI3 BRWD1 BRWD3 BTG1 BTRC BYSL C10orf105 C11orf68 C11orf87 C16orf82 C19orf12 C1GALT1 C1orf115 C1orf198 C4orf46 C5orf63 C8A
C8orf44-SGK3 C9orf72 CACNA2D4 CACNG4 CACNG8 CADPS2 CALCOCO2 CALM3 CALML4 CALN1 CAMSAP1 CAMSAP2 CAMTA1 CAPN2 CAPSL CARD8 CASK CASKIN2 CAV1 CBFA2T2 CBX4 CBX5 CCDC146 CCDC152 CCDC170
CCDC174 CCDC184 CCDC33 CCDC6 CCDC87 CCDC88A CCDC9B CCL22 CCL5 CCND1 CCND2 CCNG1 CCNI2 CCSER2 CCT6A CD109 CD151 CD226 CD46 CD47 CD5 CD59 CD80 CD81 CD84
CD99L2 CDC14A CDC23 CDC25C CDC42EP3 CDCP1 CDH6 CDIP1 CDK16 CDK2 CDK9 CDKAL1 CDPF1 CDR2L CELF2 CELSR1 CELSR2 CEMIP CENATAC CEP350 CEPT1 CERS5 CERS6 CFAP418 CFL1
CFL2 CFTR CGN CHD7 CHMP1B CHMP4B CHRM1 CHRM2 CHST3 CHTF8 CIAPIN1 CLDND1 CLEC2D CLEC7A CLLU1 CLMN CLU CLVS1 CLYBL CMTR2 CNN3 CNNM2 CNOT1 CNOT6L CNOT7
CNTLN CNTN2 COBL COG6 COL19A1 COL4A4 COL5A2 COL6A3 COL8A2 COLEC12 COLGALT2 COMMD6 COP1 COX16 CPD CPEB2 CPEB4 CPLANE1 CPLX4 CPNE9 CRAMP1 CRAT CREB5 CRISP1 CRKL
CRP CRY2 CSF1R CSN3 CSNK1G1 CSRNP3 CT62 CTBS CTCF CTDSP2 CTIF CTNND1 CTPS1 CTSC CTSW CTTNBP2 CTXN2 CTXN3 CXorf66 CYBB CYCS CYP20A1 CYP4F8 CYSLTR2 CYTH1
DCAF10 DCAF15 DCAF17 DCC DCDC1 DCLK1 DCLK3 DCP2 DCSTAMP DCT DCTN2 DCTN5 DCUN1D3 DCUN1D4 DCUN1D5 DDIT4L DDX31 DDX51 DEFB132 DENND5B DEPDC1 DGAT2L6 DGLUCY DIAPH2 DIP2B
DISC1 DLD DLGAP1 DLGAP4 DLL4 DMRTB1 DNAJA4 DNAJB11 DNAJB14 DNAJC16 DNAJC18 DNAJC24 DNAL1 DNALI1 DNM1 DNM3 DNMBP DPH6 DPP10 DPT DPY19L2 DPY19L3 DPYSL5 DR1 DRD1
DSG2 DUXA DYRK1A DZIP1 ECE2 ECHDC1 EDDM3A EEFSEC EEIG2 EFR3B EGFR EGLN1 EHF EHMT2 EI24 EID1 EIF2AK2 EIF2AK3 EIF2S2 EIF4EBP2 EIF5A2 ELAPOR2 ELF2 ELL2 ELMOD2
ELOA EML4 ENO4 ENOSF1 ENPP1 ENPP6 ENTPD7 ENTREP2 EPAS1 EPB41L4A EPB41L5 EPG5 EPHA4 EPHA5 EPO ERAP1 ERBB4 ERCC4 EREG ERICH3 ERLIN2 ESRP2 ESRRB ETS1 ETV5
EVC2 EXOC2 EXT1 EYA4 F11R F2RL2 F9 FA2H FAIM2 FAM107A FAM120C FAM170B FAM217A FAM76A FANCM FAT1 FAXC FBXL13 FBXL17 FBXO32 FBXO38 FBXO39 FBXO41 FBXO42 FBXW2
FBXW8 FCRL4 FECH FEN1 FGD6 FGFR1 FILIP1 FKBP10 FKBP5 FLNB FLOT1 FLT4 FLVCR1 FMN1 FMNL3 FMO2 FNDC1 FNIP1 FNTA FOLR1 FOSB FOXD4L3 FOXD4L4 FOXD4L5 FOXD4L6
FOXJ3 FOXL2NB FOXN4 FOXP2 FPGT-TNNI3K FRAS1 FREM2 FRMD4A FRS2 FSTL4 FUBP3 FXR1 FXYD2 FXYD6-FXYD2 FZD4 G6PC1 G6PC2 GABARAPL2 GABPA GABRA1 GABRA3 GABRA5 GABRB3 GALNT4 GALNT7
GALNT9 GAS7 GATC GCC1 GDA GDAP2 GEMIN8 GET1 GFAP GFPT1 GGA3 GGCX GGT5 GID8 GIGYF2 GINS4 GIPC2 GIPR GJA4 GJA5 GJB2 GJC3 GK GKN2 GLCE
GLDN GLG1 GLI2 GLIPR1 GLRX3 GLT8D2 GM2A GMFB GMNN GNAO1 GNAZ GNB1 GNG12 GNG4 GNL3L GNRHR GOLGA1 GOLPH3L GORASP1 GPAT4 GPC4 GPC6 GPM6B GPR107 GPR119
GPR26 GPR55 GPR65 GPR83 GPRC5A GPRIN3 GRID2IP GRIK2 GRIN2A GRK3 GRM2 GRM5 GRM7 GRPEL2 GRSF1 GSE1 GSKIP GTF2H1 GTF2H5 GTPBP2 GUCA1B GXYLT1 H1-4 H3-3B H3C7
H6PD HBB HBS1L HCAR1 HCFC1 HDC HDX HEATR1 HECW1 HEMK1 HEY2 HIGD1A HINT2 HIP1 HIPK2 HK1 HKDC1 HMGA2 HMGB1 HMGCL HMGCLL1 HMGCR HMGN4 HNRNPUL2 HOMER1
HOOK3 HOXA3 HOXB9 HOXC5 HP1BP3 HPDL HS2ST1 HS6ST1 HS6ST2 HS6ST3 HSBP1 HSD11B2 HSD3B1 HSDL1 HSF5 HSPB6 HTR3E HTRA1 HUS1 HYCC1 HYCC2 ICA1L ICMT IDE IFI27
IFI44L IFIT5 IFNG IFT140 IGF1 IGF1R IGFBP5 IGSF1 IL10RA IL16 IL18BP IL31RA IL33 IL5RA IL6ST ILDR2 IMPA1 INKA2 INO80D INSL3 INSL6 INSYN2A INTS5 IP6K1 IPMK
IPO8 IPO9 IQCB1 IQCE IRAG1 IRAG2 IRF5 IRGQ ISLR ITCH ITGB1BP1 ITPK1 ITPRIPL2 ITSN1 IVNS1ABP IYD JAKMIP3 JDP2 JMY KANSL3 KAT2B KBTBD3 KCNH1 KCNH8 KCNIP1
KCNJ10 KCNJ11 KCNJ12 KCNJ14 KCNMA1 KCNN3 KCNQ3 KCTD15 KCTD7 KCTD8 KDELR3 KDM2A KDM4D KDM4E KDM6B KHDRBS2 KIAA0513 KIAA0930 KIAA1143 KIAA1328 KIAA1549 KIAA1671 KIF1A KIF1B KIF20B
KIF3A KITLG KLF6 KLHDC10 KLHL13 KLHL20 KLHL24 KLHL31 KLHL6 KLHL7 KLRC4-KLRK1 KLRD1 KLRK1 KNDC1 KPNA1 KPNA4 KPNA6 KPRP KRIT1 KRT222 KRT24 KRT31 KRT78 KRTAP10-5 KRTAP5-10
KTN1 LAMTOR3 LAPTM5 LARP1 LARP4 LARP4B LASP1 LBX1 LCN10 LCORL LDAH LDHA LEPR LGALS8 LGALSL LGI2 LGR4 LHFPL7 LILRA6 LIMA1 LIMCH1 LIMD2 LIMS1 LIN28A LINC02915
LINC03040 LMCD1 LMO3 LONP2 LPIN2 LPL LPP LPXN LRATD1 LRATD2 LRCH1 LRMDA LRP11 LRP12 LRP2BP LRP8 LRPAP1 LRPPRC LRRC20 LRRTM2 LRRTM4 LSAMP LSM11 LURAP1L LUZP2
LY75 LY9 LYN LYPLA1 LYRM1 LYRM7 LYSMD1 LZTFL1 LZTS1 MAB21L4 MACO1 MAGI2 MAGI3 MAML3 MANEA MAOA MAP2 MAP2K4 MAP3K3 MAP3K7 MAPK14 MAPK4 MAPK8IP1 MAPKBP1 MARCHF10
MARCHF4 MARK1 MATCAP2 MAVS MAX MBD1 MBD4 MCFD2 MCL1 MCOLN3 MCTS1 MDGA1 MED12L MED20 MED22 MED8 MEGF8 MEGF9 MEOX1 METAP2 MGAT4A MIA3 MIB1 MICU3 MID2
MIER1 MIR646HG MITF MKRN1 MLF1 MLH3 MMD MME MMP19 MOCS1 MPI MPP7 MRAS MRGPRX2 MRPL19 MRPL22 MRPL35 MRPL36 MRPL52 MRPS14 MRPS18C MRTFB MRTO4 MSR1 MT-TP
MTAP MTHFR MTMR10 MTMR3 MTMR6 MTPN MUC20 MUCL1 MVB12B MXD3 MYADM MYB MYD88 MYEF2 MYNN MYO10 MYO1E MYO5A MYOM1 MYOT MYRF N4BP2 NAA15 NAA38 NAALADL1
NABP1 NACC1 NADK2 NAGPA NAIF1 NAMPT NAV1 NCAM1 NCAN NCAPH NCEH1 NDRG3 NDRG4 NDUFB4 NEDD4 NEGR1 NEMP2 NEURL1 NEUROD4 NFAT5 NFIX NFYB NIF3L1 NIPAL4 NKAIN2
NKAIN3 NKD1 NKRF NKTR NKX3-1 NME4 NMT1 NOL9 NOS1AP NOTCH3 NOVA1 NOX4 NPAS3 NPAS4 NPSR1 NPTX1 NPY2R NRARP NRCAM NRIP3 NRSN1 NSD1 NSD2 NSUN5 NSUN6
NT5E NTRK2 NUDCD2 NUP58 NUTM2D NUTM2G NYAP2 NYNRIN OCLN ODF2L ODR4 OLFML1 OLFML2A ONECUT2 OPRM1 OR12D3 ORMDL3 OSBP OSGIN2 OTUD6A OTULIN OXCT1 P2RX7 PADI1 PADI2
PAFAH1B2 PAFAH2 PAG1 PAH PALM2AKAP2 PANK1 PAPOLA PAPOLB PAPPA2 PAQR5 PARD3B PARS2 PASD1 PATZ1 PAX7 PBRM1 PCARE PCDH19 PCDH7 PCDHA1 PCDHA10 PCDHA11 PCDHA12 PCDHA13 PCDHA2
PCDHA3 PCDHA4 PCDHA5 PCDHA6 PCDHA7 PCDHA8 PCDHA9 PCDHAC1 PCDHAC2 PCGF5 PCLO PCSK1 PCSK2 PCSK9 PDE3A PDE4D PDE6B PDE8A PDGFRB PDIA3 PDIK1L PDK3 PDP2 PDPR PDZD7
PER2 PEX26 PEX5 PFKM PGF PGGT1B PGM2L1 PGM3 PGP PGRMC2 PHACTR2 PHACTR4 PHAX PHETA2 PHF14 PHF19 PHF20 PHF8 PHKB PHKG2 PI15 PIGV PIGY PIK3CD PIK3R3
PIKFYVE PIM3 PIRT PITHD1 PITX3 PKHD1 PKIA PLA2G2D PLCB3 PLEKHA8 PLEKHB2 PLG PLGLB1 PLGLB2 PLIN5 PLLP PLPP5 PLPP6 PLS1 PLSCR3 PLXDC1 PLXNA4 PLXND1 PMAIP1 PML
PNPLA5 PNPO PNRC2 POC1B-GALNT4 POLH POLI POLM POLR2C POLR2J3 POP1 POP4 POPDC3 POU3F1 PPM1D PPM1E PPM1N PPP1CB PPP1R10 PPP1R3B PPP1R9A PPP1R9B PPP3R1 PRDM1 PRDM4 PRKACB
PRKCE PRKCQ PRKN PRLHR PRLR PRPF38A PRPF38B PRPS2 PRR11 PRR14L PRR23A PRR27 PRR29 PRRG1 PRRT2 PRRX1 PRTG PSMB2 PTBP3 PTGR3 PTK7 PTPN7 PTPRA PTPRC PTPRT
PWWP3B PXMP4 QKI QRSL1 QSER1 QTMAN RAB27B RAB3A RAB3B RAB3GAP2 RABEP1 RABL3 RAC1 RAC2 RACGAP1 RAD50 RALA RALGDS RANBP3 RAP1GAP2 RAPGEF5 RASSF1 RASSF5 RAVER1 RBBP4
RBBP9 RBIS RBM15B RBM18 RBM20 RBM25 RBM33 RBM43 RBM4B RBMS2 RBMXL1 RBMXL2 RBPMS RC3H1 RCAN1 RCOR1 RCVRN RDH10 RDH5 RECK REPS2 RERE RERG RFFL RFLNB
RFTN2 RFX5 RGS12 RGS21 RGS9 RHOA RHOBTB1 RIBC1 RIC1 RIC3 RIC8B RIMBP2 RIMKLA RIMKLB RIMS2 RIMS3 RIN2 RND2 RNF144B RNF152 RNF168 RNF170 RNF185 RNF187 RNF208
RNF24 RNF39 RNF40 RNF8 ROBO1 ROBO2 ROMO1 RPL32 RPL36A RPRD1A RPRD2 RPS6KA2 RPS6KA3 RPS6KA6 RPS6KC1 RPUSD4 RRAD RRAGD RRM2 RRP15 RTF1 RTKN2 RTL10 RTL6 RTL8A
RUFY2 RUFY3 RUSF1 RYK SAA2 SACK1F SACK1H SAMD12 SAMD8 SAMSN1 SAR1B SASH1 SBF2 SC5D SCAI SCARA3 SCGB2A2 SCMH1 SCML1 SCML4 SCN2B SCN3A SCN3B SCN8A SCN9A
SCNM1 SCNN1A SCNN1G SCRT1 SCUBE1 SCYL3 SDK1 SDS SEC13 SEC14L2 SEC14L3 SEC22A SEC22C SEC62 SEC63 SEMA6A SEPSECS SEPTIN14 SEPTIN8 SEPTIN9 SERF1A SERF1B SERF2 SERPINH1 SETBP1
SETDB2 SFTPA2 SFTPB SFTPD SGK3 SGTB SH2D1B SH2D4B SH3BP2 SH3GLB1 SH3TC2 SHB SHISA7 SHISA9 SHROOM2 SHROOM4 SIAH3 SIDT1 SIGLEC10 SIK3 SIM1 SIRPB1 SKA1 SKAP2 SKI
SLA SLAIN2 SLAMF6 SLC13A5 SLC14A1 SLC1A1 SLC1A2 SLC1A4 SLC24A2 SLC24A4 SLC25A17 SLC25A25 SLC25A26 SLC25A27 SLC25A33 SLC25A34 SLC25A4 SLC25A53 SLC26A7 SLC27A1 SLC2A1 SLC2A4 SLC30A2 SLC30A4 SLC30A6
SLC31A1 SLC34A1 SLC35B4 SLC35D1 SLC35E4 SLC35F1 SLC36A1 SLC36A3 SLC39A10 SLC39A11 SLC47A2 SLC52A3 SLC5A5 SLC66A1LP SLC6A20 SLC7A11 SLC7A8 SLC8A2 SLC9A8 SLCO4C1 SLTM SMAD2 SMAD3 SMAD4 SMC4
SMC6 SMU1 SMYD1 SNAP29 SNCA SNTB2 SNX18 SNX27 SOCS4 SOD3 SORD SORL1 SORT1 SOS1 SOX11 SOX21 SOX7 SP2 SPAG5 SPATA2 SPCS2 SPCS3 SPDYA SPEF2 SPHKAP
SPIN3 SPMIP8 SPNS2 SPRED1 SPRED2 SPRY2 SPRYD4 SPSB1 SPTB SPTBN2 SPTLC1 SPTLC2 SREBF1 SREK1IP1 SRGAP3 SRPRB SRRM3 SSH1 SSR1 SSR3 SSTR1 SSTR2 SSX2IP ST8SIA3 STAG3L4
STAM2 STAMBP STARD13 STARD7 STC1 STEAP2 STK36 STMN1 STMN2 STOML3 STON1 STRN STX11 STX17 STX3 STXBP5L SUCO SULT1C2 SUSD5 SUSD6 SYDE2 SYNDIG1L SYNJ2BP SYNJ2BP-COX16 SYNPO2
SYT1 SYT12 SYT13 SYT14 SYT6 SYTL5 TAC4 TACC1 TAF7L TBC1D12 TBC1D23 TBC1D2B TBC1D4 TBC1D8 TBCE TBX19 TCAF1 TCEAL3 TCEAL5 TCEAL6 TCEANC2 TCF21 TCF4 TCTA TDP2
TENM2 TENM4 TENT5B TENT5D TET3 TEX2 TEX261 TFAM TGM2 THAP2 THBD THSD4 THUMPD3 TIGAR TIMM23 TIMP2 TIPARP TK2 TLCD3B TLCD4 TLE4 TLR2 TLR7 TM9SF4 TMBIM6
TMCC3 TMED7 TMEM143 TMEM150C TMEM151B TMEM154 TMEM164 TMEM167A TMEM184C TMEM255A TMEM33 TMEM43 TMEM50B TMEM52B TMEM59L TMEM63C TMEM97 TMOD2 TMOD3 TMOD4 TMPRSS11A TMPRSS3 TMX2 TNFRSF1B TNFRSF4
TNFRSF9 TNFSF15 TNNI3K TOR1AIP2 TOX4 TP53 TP53INP1 TPD52L1 TPM3 TPM4 TPRG1 TRA2B TRAPPC1 TRAPPC10 TRAPPC11 TRAPPC14 TRDMT1 TREML4 TRERF1 TRIB1 TRIL TRIM14 TRIM32 TRIM33 TRIM38
TRIM6 TRIQK TRMT10B TRPM7 TRPV6 TSC1 TSPAN12 TSPAN14 TSPAN17 TSPAN33 TTC23 TTC31 TTN TTPAL TTYH3 TUBGCP3 TULP3 TULP4 TUSC1 TXNDC15 TYRO3 TYSND1 TYW5 UAP1L1 UBA1
UBE2D4 UBE2G1 UBE2L6 UBFD1 UBL3 UBN2 UBTF UBXN4 UCK1 UCK2 UFL1 UFM1 UNC13A UNC45B UNC5C URB1 USB1 USF3 USP3 USP31 USP36 USP53 USP54 UTP15 UTP25
UTRN VAMP4 VANGL1 VAPB VASH2 VCF1 VCL VGLL3 VIPR1 VIT VPS13D VPS33B VPS41 VSIG10 VSTM4 VTCN1 WASF2 WASL WDR33 WDR64 WDR81 WDR87 WHAMM WNK3 WNT5A
WWTR1 XDH XIRP1 XK XPO5 XYLT1 YAF2 YTHDC1 YWHAB ZBED10P ZBTB21 ZBTB34 ZBTB38 ZBTB44 ZCCHC17 ZCCHC3 ZDHHC17 ZDHHC2 ZDHHC20 ZDHHC21 ZDHHC22 ZDHHC23 ZDHHC3 ZFAND4 ZFHX4
ZFP30 ZFP69 ZFP91 ZFTA ZIC1 ZKSCAN1 ZKSCAN2 ZMAT3 ZNF138 ZNF169 ZNF180 ZNF197 ZNF20 ZNF214 ZNF248 ZNF276 ZNF280B ZNF292 ZNF33A ZNF33B ZNF346 ZNF362 ZNF382 ZNF490 ZNF510
ZNF512 ZNF519 ZNF544 ZNF554 ZNF557 ZNF562 ZNF569 ZNF572 ZNF607 ZNF621 ZNF678 ZNF681 ZNF697 ZNF70 ZNF710 ZNF714 ZNF721 ZNF772 ZNF785 ZNF81 ZNF831 ZNF84 ZNF90 ZNRF3 ZRANB2
ZSCAN22 ZSCAN25 ZSCAN30 ZXDB ZXDC

Set: hsa-miR-4715-5p
